chloride channel activity (GO:0005254)
Danio rerio, FishEnrichr library GO Molecular Function 2018

Set type: genes annotated to a Gene Ontology molecular function

Genes (48):
gabra6a, clcn2a, gabrg1, slc26a2, slc26a5, ttyh2l, glrbb, glra2, best4, glra3, gabra3, glra4b, clcn7, gabra1, slc26a6.1, clcn6, clic1, slc26a6l1, ttyh1, slc26a4, best2, ttyh2, clcn3, best1, glra1,
cftr, clcn5a, clcn5b, clic3, clcc1, clic2, slc26a3.1, ttyh3a, clcn4, gabra2a, clic4, glrba, clcn2b, gabra6b, slc26a1, gabra4, si:ch211-117c9, slc26a10, ttyh3b, clic5a, gabra5, glra4a, gabrg2
